Organism: Mus musculus
Source: TransmiR v3, ChIP-seq

Level 1: binding at a predicted promoter (3):
- mmu-mir-101c
- mmu-mir-6236
- mmu-mir-9b-2

Transcription factor: Lmx1b (LIM homeobox transcription factor 1 beta)
